Gene list: Lung v1-L2-Macrophage
Species: Homo sapiens
Database: Enrichr library Azimuth 2023
Set type: marker genes of a cell type
Resource: https://azimuth.hubmapconsortium.org/

Genes (9):
- APOC1 (apolipoprotein C1)
- CYP27A1 (cytochrome P450 family 27 subfamily A member 1)
- GPD1 (glycerol-3-phosphate dehydrogenase 1)
- ITGAX (integrin subunit alpha X)
- MARCO (macrophage receptor with collagenous structure)
- MSR1 (macrophage scavenger receptor 1)
- OLR1 (oxidized low density lipoprotein receptor 1)
- SLCO2B1 (solute carrier organic anion transporter family member 2B1)
- VSIG4 (V-set and immunoglobulin domain containing 4)
